Compounds and their targets, DGIdb
Organism: Homo sapiens
Each line gives the genes, then the name.

CD47 (GuideToPharmacology, TTD) -> ONTORPACEPT
CD47 (TTD) -> ANTI-CD47 MONOCLONAL ANTIBODY CC-90002
CD47 (antibody, inhibitor; ChEMBL, GuideToPharmacology, TTD); TP53 (JAX-CKB); CD274 (JAX-CKB) -> MAGROLIMAB
CD47 (inhibitor; ChEMBL, GuideToPharmacology, TTD) -> EVORPACEPT
CD5 (binder; ChEMBL) -> TELIMOMAB ARITOX
CD5 (binder; ChEMBL) -> ZOLIMOMAB ARITOX
CD52 (TTD) -> GZ402668
CD55 (NCI); CCN1 (NCI); NRG1 (NCI) -> INTERLEUKIN-8
CD55 (TTD) -> COXSACKIEVIRUS A21
CD55 (TTD) -> PAT-SC1
CD55 (TdgClinicalTrial) -> ONYVAX-105 (105AD7)
CD55 (TdgClinicalTrial); ICAM1 (TdgClinicalTrial) -> COXSACKIEVIRUS TYPE A21
CD58 (TTD); CD2 (inhibitor; ChEMBL, GuideToPharmacology, TEND, TdgClinicalTrial) -> ALEFACEPT
CD6 (antibody, inhibitor; ChEMBL, GuideToPharmacology, TTD) -> ITOLIZUMAB
CD6 (binder; ChEMBL) -> ONCOLYSIN CD6
CD69 (CGI); ATM (JAX-CKB); TP53 (JAX-CKB) -> BENDAMUSTINE
CD7 (TTD) -> ANTI-CD7 CAR T CELLS PREPARATION
CD7 (TTD) -> CD7.CAR/28zeta CAR T cells
CD70 (TTD) -> BMS-936561
CD70 (TTD) -> Anti-hCD70 CAR transduced PBL
CD70 (TTD) -> SGN-CD70A
CD70 (TTD) -> ANTI-CD27L ANTIBODY-DRUG CONJUGATE AMG 172
CD70 (TTD, TdgClinicalTrial) -> ANTI-CD70 ANTIBODY-DRUG CONJUGATE MDX-1203
CD70 (TdgClinicalTrial) -> VORSETUZUMAB MAFODOTIN
CD70 (binder; ChEMBL) -> VORSETZUMAB MAFODOTIN
CD70 (binder; ChEMBL, TTD, TdgClinicalTrial) -> VORSETUZUMAB
CD70 (inhibitor; ChEMBL) -> CUSATUZUMAB
CD70 (modulator; ChEMBL, TTD, TdgClinicalTrial) -> MDX-1411
CD74 (antibody, inhibitor; ChEMBL, GuideToPharmacology, MyCancerGenome, TTD, TdgClinicalTrial) -> MILATUZUMAB
CD80 (TTD) -> RhuDex
CD80 (TTD) -> CAR-T cells targeting CD80/86
CD80 (TTD) -> MAXY-4
CD80 (TdgClinicalTrial) -> AV1142742
CD80 (TdgClinicalTrial); CD86 (TdgClinicalTrial) -> ASP2408
CD80 (inhibitor; ChEMBL, GuideToPharmacology, TdgClinicalTrial); CD86 (inhibitor; ChEMBL, GuideToPharmacology, TdgClinicalTrial); CD28 (TTD) -> BELATACEPT
CD80 (inhibitor; ChEMBL, TTD, TdgClinicalTrial) -> GALIXIMAB
CD86 (inhibitor; ChEMBL, GuideToPharmacology, TEND, TdgClinicalTrial); CTLA4 (NCI); CD80 (inhibitor; ChEMBL, GuideToPharmacology, NCI, TEND, TTD, TdgClinicalTrial) -> ABATACEPT
CD8A (TTD); KDR (TTD) -> Anti-VEGFR2 CD8 cell therapy
CD9 (NCI) -> RECOMBINANT INTERLEUKIN-16
CD9 (NCI); FLG (NCI) -> PROPIONIBACTERIUM ACNES
